Organism: Mus musculus
Source: Gene Ontology annotations
Aspect: biological process
Evidence codes: IMP mutant phenotype

Genes annotated directly (1):
- Cacna1a (calcium channel, voltage-dependent, P/Q type, alpha 1A subunit): acts upstream of or within, IMP (results in maturation of cerebellum) PMID:11344116

Further genes annotated to more specific terms (3):
Arcn1 Cend1 Rere

GO term: cerebellum maturation
A developmental process, independent of morphogenetic (shape) change, that is required for the cerebellum to attain its fully functional state. The cerebellum is the portion of the brain in the back of the head between the cerebrum and the pons. The cerebellum controls balance for walking and standing, modulates the force and range of movement and is involved in the learning of motor skills.
Identifier: GO:0021590
Parent terms: is a anatomical structure maturation; part of cerebellum development; part of hindbrain maturation
Child terms with annotated genes: cerebellar cortex maturation (3)
